Organism: Homo sapiens
Source: GeneSigDB
Tissue: Lymphoma
Study organism: Human
Platform: Custom cDNA Array
Source paper: PMID 12782714, TableS3b1

Genes (25):
TUBB1, KLF4, IMPA2, FCN2, NFE2, S100A12, RNPEP, PRKACA, SULT1A3, CASP1, EFNB3, DYSF, CDKN1C, CD1D, RNASE2, IL15, S100A1, ASGR2, SIGLEC5, MNDA, CSTA, CYP4F2, CSF3R, CD36, LYN

Signature: Lymphoma_Kari03_32genes
Table S3b.ÿSignature Membership Unique Genes: CD1D \CD1D antigen  d polypeptide\" Signature Genes"
